Organism: Mus musculus
Source: DoRothEA, low-confidence levels D and E
Confidence scale: A (highest, curated) to E (lowest, predicted from motifs or co-expression)

Confidence E, negative mode of regulation (2):
Dsg4, Spi1

Confidence E, positive mode of regulation (570):
Slc38a1, Otop3, Slc17a6, Rnf19a, Ltf, Cdc14a, Cyp4f40, Fam25a, Krt73, BC028528, Hoxc9, B3gat1, Defb36, Zfp438, Dsg1a, Maob, Ddi1, Rtn4, Or2a54, Or2a14, Padi3, Or10h1, Stmnd1, Aadacl2, H2-DMa,
Akr1d1, Pcsk6, Or5as1, Mael, Pdha2, Gja6, Apc, Prm3, Lama1, Guca2b, Ibtk, Lrrc49, Serpinb12, Srrm4, Uggt1, Ccer1, Pgap2, Chil5, Akp3, Lrrc10, Tbx15, Tdo2, Pmch, L3mbtl1, Smc4,
Plekhb2, Ddx42, Slc9a6, Rbm47, Usp43, Dst, Awat2, Csn1s1, Otud6b, Tnrc6b, Krt31, Krt82, Spmap2, Gpr87, Txnrd1, Or4k2, Tbc1d21, Klk8, Slco1a1, Incenp, Slco1b2, Hspa4l, Nme9, Nr1d2, Nobox,
Ddx55, Hoxb8, Slc10a4-ps, Armcx3, Ctla4, Fscb, Tlr7, Gpr6, Mogs, Or10a5, Arid1a, Fyn, Atosb, Klri1, 4933402J07Rik, Zfyve28, Dthd1, Sec24c, Lhx3, Ttc5, Atp6v0a4, Clec2m, Hycc2, Nwd1, Cdon,
Mylk, Adgrg7, Cpvl, Cstdc2, Or10x4, Defb25, Ndufb3, Sbsn, Brinp2, Cst9, Khdc1a, 2310022B05Rik, Crb3, Fshb, Krt2, Il17rb, En1, Lrrd1, Atoh1, Brd4, Ralgps1, Sntg1, Dlst, Lrrc39, Cp,
Ssh2, Myod1, Mov10l1, Hs3st4, Ovgp1, Abcd3, Arhgap24, Mettl15, Fxr1, Tyrp1, Nr2f1, Calm5, Itpr2, Ovol2, Dsg1b, Barhl1, Ppp2r5c, Sppl2c, Shc1, Foxl2, Krt35, Spaca1, Grhl2, Mettl27, Kank1,
Cep192, Plod3, Dock6, Slc35f1, Fmn2, Gpatch8, Pglyrp3, Myo18a, Ceacam15, Svs3a, Chia1, Krtdap, Scrn1, Pla2g3, Nkx2-5, Krtap1-5, Ano6, Chil3, Slc16a12, Alppl2, Banf2, Sst, Serpinb3a, Hoxa13, Zic3,
Glipr1, Wfdc5, Trak1, Ykt6, Zfp764l1, Nox1, Mpped1, Fbxo33, Ahi1, Slc9a4, Tor3a, Nap1l1, Dusp13, Dusp28, Tpd52, Nod1, Sim2, Pdcl2, Trp53i13, Or10a2, Prkn, Serpinb3b, Hltf, Hoxc8, Yju2,
Evx1, Slco1a6, Mbd3, Hoxd11, Sart3, Padi1, Rptn, Krtap5-2, Gstz1, Alpi, Or10h1b, Pde1a, Cd160, Krtap3-3, Nxph1, Slco1a5, Dhx35, Dsg1c, Elapor1, Nrg4, Vav3, Grb14, Ogn, Fgf1, Polr2g,
Fezf2, Krtap11-1, Id4, Ap4e1, Spmip9, Cyp2w1, Xbp1, Nemp2, Flg2, Il5ra, Serpinb3c, Tdp1, Tm2d1, Aldh3b3, Cdh4, Il34, Wnt5a, Pum3, Mllt1, Serpina11, Ndufaf4, Scamp4, Ranbp9, Hoxb7, Hephl1,
Or8s16, Serpinb7, Casp14, Hoxa11, Ptch1, Sardh, Slc13a2, Slco1a4, Klri2, Sftpc, Ipp, Acss2, Chil4, Tiam1, Gas1, Serpinb3d, Cfap276, Ube2d3, Slc25a12, Nek9, Slurp1, Ywhah, Bpifa5, Cnpy4, Krtap4-7,
Barx2, Smarcb1, Myoz2, Six6, Bmf, Sprr4, Fez2, Polb, Srm, Tbpl1, Cep126, Or1s2, Bnc2, Arhgap18, Bag6, Micu3, Tmcc2, Bcl9, Krt25, Satb2, Krtap8-1, Slc49a4, Aldh3b2, F2rl3, Hao1,
Adam30, Tiam2, Pglyrp4, Slc22a6, Stx19, Agr3, Bpifa1, Calm4, Rhbdl2, Eya1, Vps37a, Garin3, Phip, Zfp764, Dmrt1, Pla2g6, Itpr1, Adat3, Slc25a16, Galk1, Cops2, Sack1c, Cyp4f15, Unc93a, Pgghg,
Krt32, Tmem174, Bbs4, Tslp, Kplce, Tbata, Or10h5, Syt8, Khdc1b, Gpr31b, Cyp4f14, Rnf181, Aff3, Rchy1, Ak3, Tfap2b, Zfat, Grid2, Krt71, Hoxd9, Wdr17, Cops7a, Elavl4, Thop1, Crnn,
Crem, Edem1, Lemd3, Saa4, Sinhcaf, Hoxc10, Cilk1, Tpte, Dusp4, Myog, Krt34, Hoxd13, Pcf11, Kcnj5, H2-Ob, Kdm7a, Lmbr1, Cldn8, Svip, Itm2b, Zfp169, Mtmr10, Plat, Map7d2, Tmod3,
Pcdhb18, Kcnmb3, Ceacam9, Frem1, Cimip1, Zfp383, Il1f9, Cd164l2, Krt75, Fam120b, Klrh1, Wfdc3, Cdc50b, Prr9, Srgn, Hoxa7, Ctnna1, Khdc1c, Slc35b3, Psors1c2, Nrde2, Serpina12, Angptl4, Mims1, Acsm4,
Asb4, Ugt2a3, Numb, Atp2c2, Ccsap, Ccdc185, Spon2, Dicer1, Tanc1, Clock, Cox7a2, Spata31d1a, Nphp4, Efcab11, Bpifa3, Rpgrip1, Ptpre, Ppara, Ctxn3, Kcnab2, Apbb2, Pla2g2f, Ccnj, Rbm33, Abat,
Cimip4, Zranb2, Ms4a12, Krt33b, Dmd, Cdsn, Phf8, Crtc2, Dhx16, Svs3b, Rap1a, Cpne4, Pfn2, Garin5b, Zdhhc17, Clcn3, 4921539E11Rik, Nfkb1, Stx4a, Serpinb5, Pth, Fam216b, Spata31d1b, Wdr62, Cylc2,
Veph1, Slc9b2, Semg1, Or2a56, Stac2, Glul, Dip2b, Nbeal2, Cdh11, Tank, Lipa, Zmym3, Ephx4, Tmprss11f, Rad9a, Kcnc2, Mbtps2, Cc2d1a, Tab3, Cwc15, Get3, Il36rn, Slc5a1, Rabgap1l, CK137956,
Ppargc1a, Amelx, Klre1, Serpinb11, Tnfsf14, Myh8, Otos, Scgb2a2, Krt77, Arhgap32, Cops5, Cflar, Krt33a, Samd12, Qdpr, Gpr35, Cux2, Bpifc, Tbc1d4, Zbtb7c, Cntn5, Cyp51, Rprd2, Unc93a2, Nr0b1,
Btbd3, Gabra6, Setd5, Acadm, Cylc1, Spaca7, Csn3, Fundc1, Uncx, Angptl8, Plcz1, Virma, Serpina7, Hoxc11, Adamts19, Mt4, Krtap3-2, Pik3r1, Ly6d, Hcrt, Slc10a4, Slc18a1, Vps13a, Abhd15, Thoc2,
Sec16b, Rnf144b, Nell1, Pacrg, Wsb2, Mark2, Dmxl2, Isx, Zpbp, Msx2, Reep1, Mroh2a, Hoxb3, 2310033P09Rik, Slc2a2, Pcdhga8, Hoxa9, Pax3, Sorbs1, Zfp248, Dmrt3, Sim1, Psapl1, Map3k13, Gpam,
Otx2, Tppp2, Pcbp3, Or10x1, Cela2a, Ap1b1, Chil6, Krtap3-1, Cfap206, Rtl9, Kdm3a, Spata31d1d, Hspbap1, Cdk2ap1, Krt1, Ass1, Gh, Spata31d1c, Rbm41, Daxx

Transcription factor: Hoxc13 (homeobox C13)
